Organism: Danio rerio
Source: FishEnrichr library GO Biological Process 2018
Set type: genes annotated to a Gene Ontology biological process

Genes (20):
npas4a, gabra4, grin2bb, gabra5, npas4b, gabra1, gabrg2, adcyap1a, gabra3, gabra2a, npffl, gabra6a, grin2aa, gabrg1, adcyap1b, grin2da, grin2ab, grin2cb, gabra6b, slc6a9

Gene set: regulation of postsynaptic membrane potential (GO:0060078)
